# SKF 104078

Organism: Homo sapiens
Source: Probes & Drugs

Targets (6):
- ADRA1B (adrenoceptor alpha 1B): cellular pActivity 7.06
- ADRA2C (adrenoceptor alpha 2C): biochemical pActivity 7.19; cellular pActivity 7.19
- ADRA2B (adrenoceptor alpha 2B): biochemical pActivity 6.85; cellular pActivity 6.85
- ADRA1A (adrenoceptor alpha 1A): cellular pActivity 7.48
- ADRA1D (adrenoceptor alpha 1D): cellular pActivity 7.48
- ADRA2A (adrenoceptor alpha 2A): biochemical pActivity 6.94; cellular pActivity 6.94
